GO0007269 neurotransmitter secretion
Rattus norvegicus, miEAA, miRWalk GO mature

microRNAs (5):
rno-miR-146a-5p, rno-miR-128-3p, rno-miR-30a-5p, rno-miR-292-5p, rno-miR-30e-5p
